Organism: Homo sapiens
Source: Harmonizome dataset PFOCR Pathway Figure Associations 2024
Set type: pathway
Association: protein-pathway associations extracted from figures in published literature
Measurement: association by literature curation

Genes (9):
CDC20, CDC25B, CDC6, CDH1, CDK1, CDK2, CDK4, CDK6, E2F1

Gene list: PMC1312313__F8
NO• regulation of the cell cycle (Pathway Figure Optical Character Recognition, )
Study: PMC1312313
Link: https://pfocr.wikipathways.org/figures/PMC1312313__F8.html
